Organism: Mus musculus
Source: Enrichr library TargetScan microRNA 2017
Set type: predicted targets of a microRNA
Resource: http://www.targetscan.org/

Genes (1868):
Clock, Awat2, Nrp1, Gatc, Fgf5, Megf10, Zxdb, Npepl1, Rell1, Bmpr1b, Agl, Tmem170b, Lpp, Arfgef1, Stxbp5, Gc, Fktn, Sln, Crppa, Btf3l4, Ano1, Oxsr1, Senp5, Mfap3l, Msl3,
Mapk1, Sparc, Pno1, Clmn, Slc17a7, Mark3, Pappa, Adcyap1, Coch, Atxn7l1, Akain1, Ttyh3, Ccn3, Egln3, Simc1, C1ORF21, Ykt6, Gabrr1, Ptgr3, Klf6, Cyb5rl, Ppp2r3a, Vav3, Pou4f1, Elp3,
Ttc33, Fam43a, Slitrk4, Ubqln3, Tmem184b, Slc25a25, Sh3pxd2a, Gabrg2, Sstr1, Foxe3, Tifa, Lcorl, Gm2a, Mmgt1, Fzd4, Fut9, Tbx2, Rassf2, Dnajc16, Casd1, Gpr183, Map3k12, Rnf208, Trim62, Ipcef1,
Vcf1, Uprt, Pik3ip1, Creb5, Scml1, Txn2, Slc26a4, Mtmr9, Igf2bp1, Abcb7, Chrna6, Snx7, Cds1, Baz2a, Adarb1, Pabpn1, Lonrf1, Pitpnm2, Cpxcr1, Kmt2c, Gnao1, Heca, Thbs2, Pde10a, Atosa,
Syncrip, Znfx1, Best2, Pgap1, Arid4b, Dok7, Hoxa3, Snx9, Reps2, Cfap77, Kmt2a, C8ORF34, Cggbp1, Hes6, Lsm14a, Sfmbt1, Hoxb3, Snph, Krt77, Pfkfb3, Acss2, Oxnad1, Cadm1, Zbtb44, Elmod3,
Stk25, Etnk1, Mfsd2a, Timm10b, Birc6, Actr3b, Ankrd34b, Myo5b, Rasef, Tent5c, Klhl31, Ldhb, Sbno1, Topbp1, Tcf20, Lipa, Nucks1, Atl3, Foxn2, Rb1, Stk3, Osgin2, Ddx6, Eif4e3, Marchf9,
Efemp1, Bcl11a, Slc10a3, Prkcb, Sgms1, Dcaf5, Bhlhe41, Foxf2, Cmtm4, Gprin2, Gpr12, KIAA1217, Syt2, Cnih1, Vps37a, Prkaa1, Tmed5, Dennd4a, Kat2b, Srsf2, Onecut2, Ldlr, Dtx4, Camk2d, Irf1,
Pou2af1, Stx6, Mybl1, Atg101, Mpp3, Parg, Znrf1, Osbpl5, Lysmd3, Nus1, Tmx4, Endod1, Taf4, Alpk3, Zeb1, Zfp365, Dyrk2, SERPINB3, AU040320, Kctd3, Ppm1a, Usp48, Habp4, Emx2, Krtap26-1,
Cdv3, Ube2d1, Cdon, Stard13, Fam217b, Fndc3b, Wdr44, Osbp, Abl2, Clrn3, Cacna1e, Rtkn2, Maml1, Med15, Zfand5, Tom1l2, Gsap, Rmnd5a, Tmed3, Zhx3, Nudt10, ZNF3, Ago1, Gbp3, Prkca,
Slc38a3, Iffo2, Rab3gap1, Serp1, Rfx6, Epc2, Gja3, Qki, Magi2, Slc6a2, Mlxipl, Tanc2, Parp8, Rtp2, Mtf1, Cand1, Fam13a, Pard3b, Ninj2, Gpr88, Sox4, Dscc1, Hddc2, Slco4a1, Vps41,
Kif24, Ankib1, Mphosph9, Numa1, Uts2b, Ptgfrn, Trim37, Taf9b, Scamp5, Tbc1d8, Rem2, Fbrsl1, Zbtb41, C1ORF43, Chmp4c, Zkscan8, Tbc1d15, Arhgef12, Skida1, Sphk2, Neurog1, Phf12, Mavs, Hcfc2, Nap1l1,
Nol4, Acsl1, TTC31, Spry4, Lmln, Itpr1, Vapa, Rigi, Eno2, Pwwp2a, C11ORF54, Ubap2, Ago4, Lrch2, Tnrc6b, Ppp1r9a, Arl6ip5, Inhbb, Gbp2b, Rnf19a, Nhs, Slc2a4, Jcad, Txlng, Strn,
Crls1, Lrrtm2, Ubn2, Ms4a3, Arrdc3, Zmym2, Srsf7, Gstcd, Rab27b, Atf7, Fam120c, Stkld1, Ralbp1, Bcl2l2, Miga1, Sgk3, Gfra1, Trp53inp1, Slc52a3, Jade1, Slc11a1, Negr1, Tob2, Vangl1, Ca8,
Skap2, Wdr20, Dcp2, Pglyrp4, Lrp2, Peli1, Fam20b, Csgalnact2, Zfp653, Grm7, Cbfb, Il6st, Afg3l2, Myb, Rbm33, Piga, Minar1, Lrp6, Map3k2, Trpa1, Pomgnt2, Psma5, Pi15, BCL2L2-PABPN1, Tacc1,
Zxdc, Chml, Unc45a, Enpp5, Pten, Gfpt1, Trmt9b, Memo1, Nipa1, C18ORF25, Slc2a12, Sh3bp5, Xxylt1, Rcor1, C17ORF62, Hpn, Avl9, Slc12a8, Cltc, Slc25a15, Fcho2, Itgb8, Irf4, Mapk10, Zfp711,
Zfp704, Ctbp1, Ano7, Bbx, Sgcg, Srsf6, Rnf34, Gab2, Mphosph6, Kcnj2, Scn3a, Pmm2, Ampd3, Deptor, Tmem151b, Sephs2, Nanos2, Rab1a, Larp4, Kmt2d, Cnot6l, Esyt2, Letmd1, Mid1ip1, Rin2,
Cnot4, Pdk1, Extl1, Atg16l1, Cc2d1b, Tgfbr1, Ythdf2, Jakmip3, Nipal2, Grm6, Epg5, Prune2, Sgcd, Lpin1, Baz1a, Prr5l, Ikbip, Slain1, Loxl3, Tyw3, Sh2d3c, Zbtb6, Pros1, Snip1, Sntb2,
Nfya, Hs3st1, Slc11a2, Pip4p1, Spred2, Relch, Map4, Tgfb3, Sertad2, Psd3, Atg2b, Csf1, Cmtm6, Abi2, Cep120, Slc25a21, Ric3, Naa38, Ddit4l, Dgke, Npy2r, Ajuba, Zfpm2, Fkbp1a, Ncoa1,
Mreg, Scara5, Smdt1, Apba1, Sh3d19, Trps1, Alcam, Ankrd33b, B3galnt1, Dicer1, Btaf1, Hpca, Ero1b, Srsf11, Tmem9b, Tmem63b, Hoxc13, Timp2, Dok4, Spata2, Otud3, Cdc42se2, C9ORF163, Tk2, Mrps25,
Cdc73, Lpcat1, Runx3, Tesk2, Clcn5, Tbc1d8b, Tead1, Ralgps1, FAM205A, Prkrip1, Frmd8, Akap7, Niban1, Rnf180, Zc3h6, Skp1, Gse1, Trak1, C16ORF70, Kansl3, Ppp2r1b, Rtl4, Zfp148, Snap25, Slc35f3,
Tgoln2, Qser1, Grk3, Slc10a2, Rtca, Zfand1, Sec14l3, Zbtb7b, Rmdn2, Arhgap21, Mdm4, Aldh3a2, Ezh1, Pphln1, Wnk3, Slc18a2, Fam161b, Tsc1, Ro60, Rnd2, Ksr2, Thsd4, Tgfb2, Pgm2l1, Trerf1,
Bcl2l11, Traf7, Tmem108, Map2k1, Zhx1, Spen, Ifnar2, Rps6kb1, Dip2a, Arl6ip1, C7, Kcnab1, Dnajc25, Cimap1a, Kpna4, Dnal1, Ankrd28, Fam13b, Ppp1r15b, Acad8, Myo10, Ccny, Hbs1l, Dlc1, Tll2,
Rad51b, Sik2, Nfia, Vps13c, Neurl1b, Dynlt3, Gng12, Zfp217, Ccdc88a, Osbpl11, Phf20, Tmem209, Acadsb, Rcn2, Sft2d3, Syt6, Gramd1c, Slc17a1, Tenm1, Gpd1, Gng4, Cnot6, Gemin7, Grb10, Chic1,
Znrf3, Cep63, Muc15, Adgb, Fndc4, Eif4h, Plekhm3, Lrrc10b, Nalf2, Dcph1, Fam53b, Tspyl2, Kat6a, Dennd10, Adamts18, Prnp, Nr1d2, Tor1aip2, Stx11, R3hdm1, C8ORF44-SGK3, Samd12, Bicral, Cpeb1, Cdc14a,
Nab2, Nptn, Rps6ka6, Zfp410, Krt40, Wdfy4, Frmd6, Fam222a, Antxr2, Fmnl3, Vopp1, ZNF274, ZNF25, Prkaa2, Apobec2, Cxadr, Picalm, Gnaq, Ubxn8, Xpo4, Necap2, Pllp, KIAA1211, Erbin, Limd2,
Arhgef6, Rtn1, Aplf, Naa40, Sestd1, Arhgap1, Rab12, Pls3, Fastk, Csmd1, Cemip, Rnf141, Hfe, Saxo6, Tbc1d5, Diaph3, Rbck1, Sybu, Srxn1, D130043K22Rik, Hao1, Sos2, Ubap2l, Dcaf7, Esr1,
Il2ra, Hipk2, Npr3, Mb21d2, Ppp6r1, Ubox5, Mon2, Zbtb24, Fam110b, Tram1, Cul3, Lep, Ptar1, Tfcp2l1, Recql5, Golt1b, Kcna4, Abcc4, Slc9a2, Fzd3, Rnf6, Esm1, Rab30, Nme4, Prkd3,
Klf3, Trappc6b, Sycp2, Arfip1, Amer1, Helz, Stau2, Tmem74, Zfp367, Akap1, Naa50, Rhof, Polr1c, Zc3h7b, Lrrfip1, Atxn1, Ugt3a1, Cox6b2, Pdcd2, Kcnt2, ZNF395, Smoc1, CCL18, Rbm12, Cxcl13,
Adam21, Plat, Zfyve21, Hlf, Itpk1, Plekha2, Zbtb47, Ptcd3, Ppp2r2a, Adcy2, Prpf40a, Dcbld2, Fam107b, Wdr72, Vps37b, Szrd1, Hoxd4, Cacul1, Sash1, Adgrf2, Tasor2, Chmp3, Slmap, Cmpk1, Socs5,
Sgcb, Caprin2, Fam161a, Cyp19a1, Ipo11, Kcnk4, Epdr1, Hivep1, Cert1, Sv2b, Lin28a, Dgkg, Fam169a, Fam117b, Nup35, DCANP1, Grhl2, Kdm7a, Tll1, Slc19a1, Nckap5, Cerk, Mdn1, Tmem50b, Elf3,
Krt36, Bcas1, Zmat3, Tab2, Emb, Synrg, Btg1, D630045J12Rik, Pnma8a, C5ORF30, Aoc2, Ddhd2, Pdgfra, Pank1, Adcy6, Pola1, Zfp800, St8sia3, Mtm1, Arx, Bach1, C6ORF223, Rnf2, Zc3h12c, Phf3,
Asap2, Aff3, Pip4p2, Adcy7, Mfge8, Ntng2, Appl1, Aff4, Ttc23, CXORF40A, Slc35f6, Zfp516, Septin1, Zcchc14, Pkhd1l1, Kdm5b, Aff2, Mapre3, Mdga2, Mlc1, Gap43, Myod1, ZNF184, Sntb1, Susd6,
Ascc3, Rnpepl1, Mier3, Tmem65, Wdr36, Manba, Med12l, Dnm2, Ark2c, Hs6st3, Exoc4, Eps15, Wdr47, Hadha, Cimap2, Fam98a, Tyw2, Ankrd12, Cd1d1, Scrn1, Trim23, Pabpc4l, Mxi1, Smad5, Zmym3,
Dnm3, Lamp2, Scml4, Atrn, Mlf1, Slc35g1, Slc24a3, Slitrk5, Pde1b, Mtmr12, Tmem25, Stat1, Srgap2, Washc4, Mlec, Sh2d4b, Pdk3, Rasl12, Foxo3, Clcn6, Myom2, Tbc1d9b, Ccl17, Dstyk, Rbms3,
Cldn1, Cnot7, S1pr1, Rragd, Cluh, Ccng2, Lrp8, N4bp3, Ccdc93, Ahrr, Arih1, USP6, Tmem250, Exoc5, Pof1b, Cadm3, Ncs1, Bclaf1, Galm, Rasgrp1, Rbfox2, Rlim, Rnf213, Plekhg5, Il17rb,
Grik2, Stim2, Sec63, Tdrd7, Dnm1l, Camk4, Jakmip1, Cd151, Apaf1, Acvr2a, Ephb4, Drd1, Ndel1, Dido1, Hectd2, Pex19, Pon2, Calm2, Usp32, Fbxw5, Erlin2, Ptprg, Spryd3, Exoc2, Has3,
Ncdn, Synj2, Ldaf1, Tjap1, Slc25a42, Rims1, Mef2a, Kmt5b, Paip2b, Rgs7bp, Pdzd7, Nat1, Ptprm, Enpp4, Desi2, Nap1l3, Stk38l, Adat2, Smad4, Nek9, Adam23, Marchf2, B4galt6, Cd69, Dnmbp,
Bptf, B4galt5, Kcnk10, Adcy1, Acvr1, Ntrk2, Slc5a3, Cpeb2, Smad2, Ssr1, Cpeb4, Smndc1, Klhl15, Ca5b, Chrm2, Btbd10, Spty2d1, Usp8, Pdss2, Unc13a, Rtkn, Fam219b, Hcn1, Dpysl3, Adamts2,
Mtmr2, Crebzf, Lurap1l, Meox2, Pfkfb4, Zmiz2, Cadps, Tardbp, Trim2, Rnf121, Smarcd2, Lcor, Rasl10b, Prima1, Il25, Klhl25, Ms4a1, Zdhhc2, Dip2c, Katnbl1, Fibin, Dlx1, Arhgef4, Tmcc3, Cfap206,
Wnk1, Ldlrad4, Tet3, Rps6ka3, Prss21, Ak4, Cep350, Asxl2, Boll, Akap11, Raph1, Prom2, Map4k4, Tpp1, Atp2b3, Pcdh15, Bmf, Cbln3, Myt1, Tomm40l, Setdb2, Rap2c, Taf4b, Hoxd8, Pde4b,
Rnf38, Map3k14, Ethe1, Vma22, Chrnb4, Canx, Spock1, Rasd1, Snapin, Grm1, Churc1, Zfp652, Ubl3, Atg14, Ap1s2, Trpm6, Mllt6, Spsb3, Slc25a19, C17ORF75, Tmem106b, Cep170, S1pr3, Rubcnl, Atf7ip2,
Stimate, Fam89b, Tspoap1, Nacc2, Fzd8, Bahd1, Map3k8, Asphd2, Acsl5, Atcay, Sae1, Zmym5, Spesp1, Tmem154, Lgalsl, Zfp91, Rapgefl1, Adgrl3, Ube2d2a, Adgrl1, Pdk4, ZNF275, Ivns1abp, Dnajb1, Mpped2,
Abca1, Ptbp3, Map2, Kdm4a, Mmp19, Hcfc1, Agrn, Proc, SCGB1D4, Arel1, Cenpo, Cdkn2b, Nudt21, Lysmd4, Dnajb9, Robo1, Ubc, Laptm4a, Scrt1, Sh3rf3, Dennd4c, Usp7, Mapk9, Kcnk15, Eda,
Zfyve26, Atp6v1b2, Klhl42, Bnip2, Snx27, C7ORF43, Ulk3, Dok5, Ndufaf5, Wnt1, Slc25a44, Samd13, Dock3, Itpka, Ubxn4, Sox21, Chst11, Efnb2, Bcap29, Tmem245, Naa30, Rarb, Ctsc, Plcb1, Ccdc8,
Nipa2, Tsnax, Htt, Srrm4, Alkal2, Fbxo38, Iqgap2, Slc24a2, Zmpste24, Ikzf4, Rnf41, St6galnac3, Taok1, Ccdc169, Adamts5, Adamts1, Gadd45a, Nhlh2, Klhdc8a, Upk1b, Prdm16, Gtf2i, Sf1, C1galt1, Sulf1, Ereg,
Nrbf2, TP63, Arhgap12, Stam, Afdn, Rai2, Fgfr1op2, Tnf, Map7, Rab11b, Tshz1, Zbtb8b, Flvcr2, Styx, Tfrc, Spata6, Sptb, Nceh1, Lypd6b, Pdcd1lg2, Ubxn2b, Gli2, Nptx1, Yy2, Prkab1,
Rpa2, Socs6, Stx7, Ttc7, Clip1, Ap1g1, Sub1, Runx1t1, Tub, UGT2B10, Gga3, Dynll2, Psd, Igdcc4, Paqr3, Shank2, Gabre, Rab5a, Ino80, Kcnj10, Nsd3, Whrn, Prss23, Pmepa1, C2cd5,
Elk3, Tln2, Cenps, Gpr107, Papss2, Arhgap35, Itga4, Zdhhc20, Arl8b, Atg7, Psap, Pter, Cast, Hprt1, Nbea, Tapt1, Tnrc6c, Srgap3, Myt1l, Suz12, Haus5, Syt15, Ky, Ankrd44, B3galt5,
Kif3c, Crnn, Ccng1, Xrcc2, Foxe1, Phf20l1, Pex5l, Ppp1r13l, Xrcc4, Dsel, Ints14, Smg1, Nexmif, Kcnj8, Itpripl2, Ttc9, Ptpre, Mapre1, Wee1, Emp2, Cd80, Tsn, Chd9, Tes, Vgll4,
Slitrk2, Tnpo1, Slc5a12, Slc31a1, Akap5, Lrat, Fxr1, Slc22a2, Vav2, Klf13, Clcn4, Sacm1l, Orc4, Gcnt1, Chrna5, Ndufa6, Drg2, Arhgap28, Npnt, Add2, Trim3, St8sia1, Kat7, Hoxa5, Kdm5a,
Setd7, Urb1, Phf14, Crnkl1, Ccnt2, Agpat3, Bcat1, Robo2, Sec61a1, Abhd3, Dctn6, C11ORF95, Mob3b, Pea15a, Slc9a8, Ypel5, Lims1, Stc1, Itpkb, Arfgap1, Nr3c2, Atp5if1, Tmem87b, Snx5, Trhr,
Stk11ip, Ptpn2, Slc44a1, Rgma, Uxs1, Nsd2, Mrgprf, Fzd6, Depdc1b, M6pr, Mtus1, Plcb4, Shisa9, Pikfyve, Camkk1, Foxm1, Mier1, Zbtb18, Abcc5, Mms22l, Ahr, Gda, Hs3st5, Osbpl6, Tcp1,
Scrg1, Adra2b, Dcdc2a, Smg6, Ddah1, Pou6f1, Mtmr4, Homer3, Smim12, Wasl, Zdhhc9, Spata18, Hbp1, Nudt16, Kit, E2f7, Csnk1g1, Rora, Otx2, Zeb2, Tcf4, Creb1, Tppp, Fmr1, Foxo1,
L3mbtl3, Txndc16, Acyp2, Vps29, Phactr2, Mbnl3, Bcl9l, C21ORF91, Adcyap1r1, Hectd1, Chmp7, Naa25, Dnajc3, Hc, Msc, Ints6l, Slc1a2, Lgals8, St8sia5, Ak5, Rcl1, Zfyve9, Trim67, Grin3a, Fbxo28,
Adam22, Arhgap5, Flot2, Hmgcr, Dennd1a, Tmem109, Enah, Fkbp9, Akirin2, Ankfy1, Selenoi, Maf, Ammecr1, Marchf7, Pianp, Samd5, Ubr7, Mme, Tiam2, Lad1, Kbtbd8, Cnep1r1, Cbll1, Zcchc24, Cnot2,
Hpse, Eif2ak3, Erg, Elk4, Myo5a, Slc35d1, Dpy19l4, Tex261, Rag1, Man1a, Nav1, Dcaf12l1, Rph3a, Runx2, Jpt1, Apcdd1, Luzp1, Ppp6r3, Khnyn, Tmem181a, Wnt2b, Macc1, Epb41l5, Itih5, Scn7a,
Lrrc41, Pnpla5, Spopl, Gpbp1, Mllt10, Nle1, Xylt1, Acacb, Rictor, Dok6, Cav1, Shq1, Tacc2, Mbd2, Ipo5, Vgll3, Nox4, Kctd10, Sec22c, E2f4, Smap1, Fancb, Dapk1, Rft1, Plcxd3,
Otulin, Styxl1, Ano5, Bcl6b, Pgr, Puf60, Sgk2, Lif, Lifr, Sirt7, C2ORF68, Rfpl4b, Reg3g, Erbb4, Spg11, Zfp609, Col19a1, St6gal1, Cnksr3, Helz2, Tbc1d12, Mnt, Rbak, Nln, Idh3a, Brwd1,
Trip10, Klf12, Hjv, Adarb2, Mfsd6, Gpd2, Tent5b, Peli2, Cep44, Masp1, Ano3, Mtcl1, Krtap4-7, C3ORF36, Cenpq, Isx, Jmy, Hpgd, Psd4, Pxdn, Pogz, Lrp1b, Ccdc126, Fbxo48, Tnfrsf1b,
Limk2, Nlrp4e, Clasp1, Klhl24, Nubpl, Thsd7a, Srsf3, Mafb, Ckap2l, Spred1, Ppp1r2, Nudcd3, Ube2g2, Txnip, Ctdspl, Micu3, Gja1, Phyhipl, Klhl28, Rab10, Shroom3, Angptl2, Snx22, Scaf11, Btbd3,
Ptp4a1, Sema5a, Snx10, Rab14, Sema6a, Pde12, Faxc, Nin, Samtor, Klhl20, Usp13, Edem1, Pparg, Opn3, Slc4a7, Ensa, Nfe2l1, Camta1, Dlg2, Ap2a2, Wdfy3, Ptgfr, Blcap, Aff1, Bnip3,
Hivep2, Slc72a1, Impdh1, Ccnd3, Dbf4, E2f2, Btbd9, Pak6, Atp8a1, Eogt, Gpsm1, Esrp2, Bach2, Krtap4-9, Lrp12, Cadm2, Tmem178, Rufy1, Ylpm1, Inip, Gpcpd1, Rfx7, N4bp1, Sel1l3, Nt5dc3,
Mib1, C5ORF51, G3bp2, Rin3, Vsig10, Suv39h1, Srgap1, Slc39a10, Atp2b2, Sike1, Dnajb12, Nampt, Slc12a7, Zfp341, Mpped1, Nell2, Purg, Vangl2, Angel2, Sh3gl2, CXORF38, Ptpn14, Mycbp2, Unc5cl, Krtap4-8,
Rybp, Olfm3, Cacfd1, Rab5b, Eefsec, Tmcc1, Gpd1l, Nmt2, Tmf1, Acbd5, Bora, Sh3pxd2b, Grin2a, Timm9, Ccser2, Brwd3, Fermt2, Arnt2, Scarb2, Ppfia2, Acap2, Ankrd31, Wdr35, Zfc3h1, Fstl5,
Nfyc, Rbm47, Kcnma1, KIAA0754, Hdac5, Jade2, Sik1, Disc1, Slc13a3, ZNF282, Dll1, Rnf103, Acbd3, Acot8, C1qtnf6, Fam81a, Prr14l, Rbsn, Rubcn, Zscan25, Mbnl1, Slc25a32, Gpatch8, Zcchc4, Cfl2,
Exph5, Ncoa3, Ulk2, Usp38, Gprin3, Msn, Acsl4, Sh3bp2, Erp44, Ankrd13c, Nf1, Sdk2, Clybl, Ppargc1b, Srd5a1, Trappc2, Spire1, Btbd7, Sorbs1, Tgfbr2, Lrch1, Hnrnpul2, C12ORF76, Ube4b, Tsen34,
Nme7, Tbl1xr1, Eml6, Slc15a2, RNF103-CHMP3, St18, Myh14, Ppp6r2, Mrtfb, Stx17, Sdc4, Ankrd52, Syp, Tcea1, Hgf, Hey2, Arrb1, Cyb561d1, Cxcl9, Pafah1b1, Nanos1, Acvr1c, Maml3, Mex3d, Fbxo30,
Sox5, Klf8, C5ORF24, Otud4, SCGB1D1, Rad23b, Slc25a53, Arap2, Arsj, Rab9b, Rnf146, Clec12b, Cnr1, Dcaf10, Trim9, Bpifa1, Rxra, C2ORF69, Agfg1, Rapgef4, Ier3ip1, Arhgef7, Dpp6, Tmbim6, Rab34,
Rnf216, Gtf2h5, Pan3, Sgsm2, Spdl1, KIAA1147, Trib2, C14ORF28, Lrp4, Atp11a, Rbbp8, Plaa, Tex44, Mat2b, Slc8a1, Sp1, Rab11fip4, Uba3, Pde11a, Hspa1a, Mknk1, Mecp2, C11ORF68, Ttc38, Cyld,
Ndufs4, Fgl2, Snx2, Atrx, Wdr1, Spock2, Adam12, Nefl, Ptpn7, Ywhab, Rbm14, Arid5b, Hecw2, Cdk19, Zfp488, Ttc19, Wbp2, Mgll, Chst1, Mbip, Dnajc24, Pgap3, Tnrc6a, Jph3, Nyap1,
Npat, Cx3cl1, Cops2, Pxylp1, Ferry3, Dpysl2, Mctp1, Lnpep, Polk, Tspan3, Cers3, Caln1, Mr1, Amot, Jtb, Pip4k2a, Cul5, Rnf11, Rnf128, Sypl1, Lpin2, Prr15, Fibp, Noct, Neurod1,
C1ORF116, Kndc1, Prpf4b, Clasp2, Pde1a, Tent2, Timm13, Zic5, Crebrf, Zbtb4, Arhgap19, Arhgef37, Map3k9, Slc30a7, Rasgef1a, Lonrf2, Slc7a14, Hadhb, Spart, Erc1, Kdm2a, Lrig1, Usp33, Parm1, Cep135,
Hunk, Kpnb1, Creb3l2, Jarid2, Bmpr2, Tmem120b, Syt1, Scamp1, Stk39, Abca8b, Heg1, Gpr137c, Ush2a, Tef, Il18rap, Prdm15, Srpk2, Pnma2, Lclat1, Tbcel, Asap1, Mcam, Mylk4, Gclc, Aak1,
Glyctk, Fyb1, Zdhhc21, Akr1b1, Cdc42se1, Gli3, Celf5, Ucp3, Mdfic, Nfib, Selenop, Chm, Smoc2, Tubd1, Chrna4, Cox5b, Ccdc85a, Dmtn, Ralgapa2, Pcgf5, Agbl3, Rnmt, Madd, Cxcl12, Pou3f2,
Rnf145, Dock5, Nrarp, Spin1, Mgst3, Usp47, Foxj1, Ift56, Lsamp, Rxfp2, Zfp784, Mmd, Abcb8, Grid1, Enoph1, Gatad2b

Set: mmu-miR-130b
